Organism: Arabidopsis thaliana
Source: Plant Cistrome DAP-seq (O'Malley et al. 2016) (part 1 of 2)
Assay: DAP-seq on PCR-amplified, unmethylated leaf genomic DNA
Peaks: 14543
Target rule: peak summit from 1,000 bp upstream to 200 bp downstream of the gene start

Genes with a peak near their start (4740):
AT4G27270, AT1G04040, NAP7, AT1G67860, AT1G19500, AT1G01940, AT5G59660, AT4G03175, AT5G07150, AT5G21080, REF6, AT4G16000, AT2G38365, AT1G20132, AT5G11970, AT4G28706, SEC5B, AT1G30260, NIR1, BGAL3, MORF3, AT1G02816, GolS3, NRPB2, AT3G05130,
AFH1, AT3G01319, AT1G53820, AT4G10140, AT5G54300, BIO1, AT1G30757, MORF1, SQE6, AT4G06490, AT2G43460, ARV1, AT5G64780, AT3G25880, AT3G06040, KEA2, AT2G18910, DDB1A, AT5G47590, AT2G43760, AT3G29310, AT3G30845, AT5G54855, AT5G51110, AT2G43580,
AT2G01070, MOS6, AT2G24130, KIWI, RLK, XRCC2, AT3G58450, AT2G46190, AT3G02640, AT3G51390, PIF3, AT5G66420, AT5G55350, NET1D, GRF10, AT3G03847, AT4G29000, AT4G14165, AT2G17556, AT4G22165, AT3G09980, TLP5, AT1G80470, WRKY48, AT3G19520,
AT4G09587, AT5G63690, AT3G47830, AT4G03298, AT1G26160, AT3G26010, TBL38, AT1G61850, AT4G33500, AT3G51930, BT3, AT1G05950, MK, AT1G16210, AVP1, AT4G22490, AT5G38990, AT3G61117, MPK6, AT4G10130, ZFP1, AT2G14760, ISPF, AT5G66010, AT3G32905,
GRX480, APTX, AT2G20440, AT1G69400, MSP2, AT5G22440, AAT, AT3G42660, AT1G04778, DEAR2, AT4G10330, AT5G10650, AT1G25360, IAA10, MEF8, AT5G40670, APX3, AT2G45530, AT2G18780, AT5G54210, PDE247, ATLIG4, PP2-A13, MGL, AT4G39986,
AT3G26930, AT4G25660, AT5G22820, AT3G43340, AT3G56160, AT3G04270, AT1G20070, AT1G27990, AT2G21930, CAD9, ERDL6, AT5G56050, AT4G19410, NFXL2, AT1G23830, FH8, AT1G13370, SLK1, RPS19, AT2G04865, AT5G02615, AT2G20635, UDG4, AT1G75388, AT3G09585,
AT5G38720, GONST2, AT2G46200, AT2G40770, MYB76, AT4G39240, AT4G26820, UBP12, AT1G22470, RGF9, GC1, AT1G63630, AT3G51265, AT3G16580, LCV3, AT5G64680, AT2G01755, AT4G33905, AT1G72170, SDG38, AT5G14720, IQD22, AT5G54850, AT5G25030, PHB4,
RANGAP1, EMB2024, AT1G66630, FBS3, TUA6, PYL7, SUC9, AT1G72090, PnsB1, AT4G35720, CGL1, AT1G77122, AT1G44790, XBAT33, AT1G48160, AT5G64380, MAPR4, AT3G25400, AT2G40760, CXIP1, AT5G55508, ABCG15, DGR2, AT5G56990, AT5G60730,
SIEL, AT2G48130, AT2G02835, AT5G28620, UBC12, AT4G17920, AAP8, UBP2, MES6, PDF1B, DRP5A, PRA1.G2, AT5G36900, AT3G01322, AT3G22600, AT5G14050, AT2G44640, AT1G71000, XID, AT1G23390, AT2G27130, ILP1, NUDT2, LTPG2, TCP8,
CPK1, MKS1, AT5G56940, AT1G10400, ASG4, AT1G16220, ORP4B, PER64, AT4G32390, CIPK13, AT1G14455, AT5G07260, AT5G51570, AT3G49830, AT3G15357, AT3G01572, AT3G05835, PNC1, SCL8, MC1, AT3G06142, AT4G28362, AT5G02450, AT5G05990, AT3G58440,
PUB39, CRF4, AT5G19840, AT2G14288, AtIPCS3, G6PD5, AT4G38052, SR30, SAHH2, PLC1, AT5G49210, CYP71B22, AT2G19630, AT2G25185, GH3.1, AT2G15830, SULTR4;2, AT2G37730, CPL3, AT5G63350, AT1G18720, AT5G46730, AT3G03060, PLP3b, AT3G57062,
IMPA-5, SRO1, AT3G09505, AT2G20820, EXPB1, XTH7, AT2G16790, AT1G61780, AT3G28695, AT4G25386, AT5G47620, PPCK1, AT5G17570, AT5G44850, AT4G39404, TIP2;2, AT4G22380, IPT3, AT2G47340, AT4G00520, AT1G44478, AT4G38120, AT1G55630, AT1G78280, BPG2,
FZL, AT3G23770, AT4G39600, AT2G42080, SDN3, AT2G30320, AT5G49110, AT5G49665, AT4G38410, AT5G37450, PAP20, AT1G04200, CYP96A2, AT2G02440, AT4G36660, WIP3, NRPE3B, AT5G55640, AT1G05030, AT2G01020, PYL5, AT4G28920, AT4G02360, MIR172b, AT1G30800,
AT4G14260, AT2G37585, AT2G25760, GAUT1, La1, AT4G12382, AT5G23360, AT3G11460, SAB, GSTU10, AT2G45460, AT4G10465, Cand3, AT5G04170, MAMI, AT1G24265, AT2G01422, AT2G36150, CIP8, AT2G01680, EMB1789, AT5G41450, AT5G25850, AT5G13240, AT4G21140,
AT4G32620, SPR1, sks5, KLCR3, AT1G04684, NP3, AT3G32200, AT5G57625, AT5G16590, CYCB1;3, AT5G44230, UMAMIT47, AT3G60860, AT1G10140, PP2-B15, PYL3, AT1G21550, PRA1.B3, AT5G43410, LIP1, SPPL5, AT3G63510, LKP2, ATSMC2, AT5G11990,
GH9B18, AT5G04047, AT4G02040, FBX2, AT1G21670, GIP2, AT5G13250, AT4G32080, ABCG5, EPS1, AT5G26680, AAE1, ROXY1, DOF4.7, AT1G11850, AT3G01380, AT3G12350, AT5G59670, AT3G09430, RSW10, SCAR2, AT3G21130, AT2G43180, emb2737, AT4G28990,
AT1G52720, AT5G45910, AT2G39851, AT5G21125, GSA2, FLR1, AT4G14280, SNRK2.5, AT4G29560, AT2G43550, AT1G16040, AT4G32700, COQ3, AT2G18980, AT5G53700, PSK2, LBA1, FRL2, AT3G13335, AT5G50020, NUDX26, AT4G16140, AT2G45910, TFIIB, MSI2,
AT5G23950, AT1G21530, CER9, AT5G57100, PUX3, AT5G41265, AT5G01230, AT3G19615, AT1G68570, AT5G08650, RXF26, AT3G45740, AT3G05470, AT3G45310, PUP10, PAI2, ATI1, AT2G15695, AT4G21720, LSH2, SWP, AT4G18680, AT1G42525, AT3G55350, AT5G01480,
LYK4, AT2G23060, AT4G03635, SOS5, AT3G05755, AT5G51180, ARPC1A, AT5G25420, AT3G63540, AT4G29630, COV1, AT3G29060, NET4A, AT3G19020, KCS20, PEX19-2, XT2, HVA22A, AT2G37020, AT1G50954, AT4G15820, EME1A, SPH1, AT1G05070, AT2G37110,
TCP16, AT2G31930, TSF, SDG21, AT2G05410, AT1G71530, MYA1, BAM6, AT3G21465, AT1G26270, SOBER1, CNGC10, AT5G15510, AT3G55940, AT3G13229, RSH2, LRS1, AT2G41231, AT3G01360, AT2G21980, AT4G31280, bZIP44, AT3G09630, DIC3, AT2G19410,
AT5G38710, RABA1b, AT1G36640, AT2G23960, KRP6, AT2G45620, AT3G09480, AT4G20030, AT1G08950, AT5G58020, AT5G57700, AT5G02220, AT1G15400, NRP1, AT4G32060, AVA-P2, AT1G16270, AT1G23600, AT4G24030, AT1G24130, SMP1, CBL1, AT1G51090, AT3G50270, LCAT3,
AT4G13630, AT3G01870, AT5G41460, AT5G14600, DAN1, AT5G43245, GUT15, AT2G41610, CMPG2, PPH, AT3G13230, MEE38, AT4G13990, AT1G04930, AT5G43403, AT5G48730, AT3G43240, FTRA1, AT2G18940, DHAR2, AT1G70950, AT4G38350, AT1G33440, AT4G18422, AT3G52070,
AT3G54910, AT3G60730, SPDS3, AT4G28005, BSK11, DRS1, AT1G20580, ICME-LIKE2, AT3G03350, AT5G44530, AT3G22920, AT4G29410, TIP2, THAS1, PIL2, VHA-E3, ARC5, AT5G49138, AT5G22620, QWRF9, AT3G08640, FRL1, AT4G36640, AT2G48000, AT1G15385,
AT2G35290, AT2G03565, RAB7B, TOP3A, GDI1, AT4G01410, HB-8, AT4G10820, AT3G53990, AT3G24060, AT4G23330, AT5G09280, PRA1.B1, AT1G16520, AT1G73050, AT2G33690, PAP16, AT5G24740, AT2G07521, ACA8, AT5G65860, GAF1, AT1G58170, AT5G55410, MKK5,
AT1G04560, AT2G19890, CNGC14, AT5G40620, AT2G39415, AT2G27940, MBF1B, AT3G56120, PP2-A4, AT2G21195, AT2G41600, AT2G03931, AT2G43138, AT2G04620, SIP4, AT3G49650, TPS11, AT1G29270, AT5G66980, AT3G29240, AT1G23670, CLE4, AT4G10730, EMB2804, AT4G25719,
HDG12, SGT, ELF7, AT3G06962, AT1G04490, ENO1, GUS2, ATMAP4K ALPHA1, CB5-E, SUS2, AT3G44280, AT4G24370, PFD3, AT2G39260, AT2G14115, AT1G60380, ALDH22A1, AT1G28685, AT5G54720, ATZW10, AT2G31010, AT4G10740, AT2G36600, LPP3, AT1G63580,
AT5G62580, AT2G33655, IMPA-8, AT5G20580, AT3G41762, SHH2, AT2G03550, AT1G55207, AT1G51400, AT5G47660, TCP-1, AT4G21926, STP7, ATSTE24, AT5G02650, CNI1, CCP2, AT2G33255, AT3G48600, TCP17, GH3.3, AT2G34350, AT5G64480, AT5G55505, AT3G55920,
AT4G38405, AT5G06490, AT4G28010, SRS2, AT5G43420, MYBC1, PAI1, FBP7, AT2G32820, AT4G37280, AT3G05550, TOP1BETA, SAR3, AT3G19500, CPNIFS, AT5G22340, MAPKKK14, ELF4-L1, AT1G11730, AT2G42240, MYB85, AT4G08800, AT1G15830, FAD6, AT1G19394,
SYP132, AT4G31140, AT1G09176, AT3G18282, KCS4, AT3G26612, AT5G16100, AT4G31760, BI1, ORC6, MES5, AT5G60285, AT4G33730, AT1G13410, PUB26, WES1, AT5G52970, AT2G25460, AT1G67570, AT1G67035, UMAMIT43-psi, AT2G29620, AT1G78265, AT1G11200, NUDT8,
AT5G52020, AT3G43583, AT5G01200, AT2G31560, OMR1, AT5G57200, U2AF35B, AT2G47720, AT2G42650, PAP15, AT5G39580, AT4G32530, AT5G48470, AT5G47090, NIMIN-2, MIR848, SAUR27, AT1G62450, AT5G15940, AT3G14470, AT5G03660, AT4G07990, AT5G40570, PME44, AT3G48510,
AT1G22010, AT3G24518, AT4G39690, AT5G50090, AT2G22420, scpl42, XIF, AT1G45160, AT4G37170, AT2G42920, AT4G20390, AT5G04050, AT3G54250, SAUR26, AT1G26650, MRH2, NEK3, AT2G34700, AT3G18210, AT1G22410, AT3G09405, AT5G11027, HIT3, AT1G45180, AT4G21010,
AT5G15220, AT1G54420, CLE13, TLP1, AT5G65400, AT2G33510, AT5G03990, AT3G13880, SLY1, AT3G09750, AT3G01760, AT4G08850, AT3G15180, CIPK25, AT3G15670, AT3G18120, AT5G02570, AT3G61290, AT1G21500, AT1G28690, AT1G19980, AT4G00040, AT1G18680, AT1G02965, AT1G64890,
AT1G73320, AT2G39040, AT1G14160, AT3G22540, KCS7, EB1B, IPT2, UREF, AT4G13440, AT4G06688, AT1G22800, AT3G42728, EXO70H4, AT1G30475, TRXF1, AT3G07870, AT3G12030, AT3G03320, AT4G29270, LINC2, NTMC2T6.2, AT5G05100, AT5G38520, JAZ6, CESA1,
AT3G20390, AT5G11570, AT1G76630, AOS, KOM, SUN1, AT3G60897, AT4G13860, AT4G36550, AT1G31335, AT4G31030, bHLH39, AT1G76920, AT1G58150, RUP2, AT2G24650, AT3G18362, FZF, AT1G20150, IMD2, AT1G21975, CYTC6A, AT3G17150, HOL2, MGH3,
LEA4-5, AT3G50790, AT2G34590, AT4G35530, AT1G56220, AT5G64270, SWI3C, VPS35B, SPPL4, AT3G22070, GRX4, TIM23-1, NAGS1, AT2G46900, AT5G61670, AT1G73750, AT1G18486, AT1G61575, MYB102, AT4G39955, AT1G61620, RSR4, AT1G72080, AT5G38820, AT4G20290,
AT1G07476, AT2G47330, AT1G54050, ML1, AT4G14920, ABCB28, ATERDJ3B, UPS2, AT3G12650, AT1G06000, AT1G18830, AT1G33100, EXPA7, MMH-1, AT4G28230, AT5G47300, MSH6, SVR3, AT1G27210, AT3G12685, AT4G35320, AT1G32860, ECA4, AT5G23330, NHX6,
AT5G44520, AT1G78420, AT3G27416, ATGRIP, mtACP3, RPA70C, UGT78D3, AT1G72270, MIR168a, AT1G05380, AT3G13800, AT2G37150, PRR5, AT4G21895, AT4G15460, LOX3, DHS1, MAPKKK7, TIM17-1, AT1G26450, AT3G50835, AT4G17453, CLH2, AT5G27460, ROPGEF1,
RDUF1, AT4G22320, AT4G35910, CYP702A8, Cpn60beta2, AT5G04000, AT5G19970, AT1G20370, AT1G56670, AT1G13390, AT3G01326, AT3G52860, AT4G35670, AT5G42765, AT1G36675, AT5G62780, RUS6, AT3G14910, ALDH5F1, AT1G52510, AT2G17043, TBL16, AT5G62200, PHR2, CI51,
AT3G07660, SR34b, AT5G43680, FAD7, AT2G22270, FDM1, AT5G51740, AT4G34412, AT4G32160, AT5G57400, CYP96A5, AT4G34310, AT1G19396, CEP1, AT5G10110, GAUT10, AT4G38552, AT5G20160, AT3G52060, AT5G38155, GB2, AT2G01060, AT1G53770, AT5G01881, AT1G11572,
MIND, AT3G53470, AT5G10700, AT3G61200, AFR, WEE1, AT1G74060, AT4G37520, AT5G55680, TBL24, SNRK2.4, AT1G60545, ALIS5, GYRA, AT3G06160, AT5G56670, AT4G34920, PRP1, AT1G51310, AT1G29041, AT1G73970, MYB74, AT1G27000, AT2G05060, AT5G05370,
AT1G18530, AT1G24290, AT3G21755, BAG2, CYP96A9, SOS2, MEE40, AT3G23750, DHNAT2, TOZ, UGT85A5, AT1G25320, AT4G18970, AT3G45965, AT3G27120, AT3G60647, AT3G46990, BSK10, AT1G03810, PMP, RLK902, AT5G38980, AGO10, VAB1, AT3G19890,
AT3G22620, AT3G02490, AT2G14910, UBP7, AT3G03680, AT4G38401, AT5G05450, AT3G14890, PHB2, AT3G19920, POP4, AT3G63006, NAC019, AGL49, AT3G45580, AT5G53320, AT3G28320, NDL2, AT2G47280, AT2G35480, AT1G13640, AT4G34540, AT5G18850, AT4G19400, ARR3,
AT1G02260, INP1, AT5G47570, PTAC6, SFH3, AT4G38710, AT5G20110, GRP2B, AT5G44320, AT2G32600, STT3B, AT1G32610, AP4.3A, APC7, NPQ4, QWRF7, AT1G26490, cPT1, ADT1, AT1G62975, APX6, AT2G25530, MEE49, AT5G18210, AT3G04160,
SAMBA, AT5G20550, PFK2, AT5G13810, AT2G47200, AT1G74050, AT2G25770, AT3G54366, AT2G44770, AT1G05060, SS3, AT1G08710, AT3G28700, AT5G49840, PUM3, AT3G28480, AT1G01453, AT5G19950, AT1G21160, AT1G25530, RIP1, BIN4, AT5G58030, CYP705A32, GAD2,
AT5G37130, LAC16, AT3G42150, AT3G13280, DHAR3, TPR3, NOL, AT1G67130, CMPG1, AT3G19630, SOB3, AT5G60680, HMA3, AT4G27020, GT-1, AT2G48121, AT1G07119, AT1G31485, AT1G77340, AT4G14310, AT3G21660, AT4G01335, AT2G45030, AT4G31340, AT5G67170,
LOH1, AT5G39940, AT2G36881, AT1G14642, XXT4, PCN, AT3G11165, AT3G27425, FSD3, PYL11, AT3G03920, AT3G15120, SAR1, AT5G55860, AT2G34210, AT5G62950, AT5G17070, TRM25, AT1G13160, AT2G47610, AT4G16790, AT2G34530, AT3G58480, HPR3, AT1G11560,
AT1G12150, SHV2, OFP13, AT2G35900, AT3G47800, MYB11, CDI, AT5G26600, LRR XI-23, AT1G11060, AT4G13840, NRPB7, AT1G17615, MOM, SUT4, AT5G53710, TBL43, AT1G49740, AT3G58300, MENG, AT5G15581, AT4G35165, STV1, AT2G44290, AT1G35430,
AT4G00525, AT1G32760, AT2G45600, SERAT1;1, AT1G77350, MRPL11, AT2G22201, AT1G64385, AT2G04390, AT1G05562, RAP2.9, ABCG17, AT3G19002, AT5G22540, AT3G52680, AT4G13615, AT3G53170, AT1G63535, AT1G23205, AT3G42148, BZIP25, AT3G59250, AT3G03420, AT4G22240, AT1G06750,
AT5G35380, NUDT17, AT4G35870, RTL2, TMN1, AT4G24440, AT5G15265, AT1G26640, MGT1, ORP1C, TOC120, AT5G01150, Fes1C, WPP1, AT1G06620, GIK, ERF10, TIL1, ZFN2, FAH2, GSL1, mSFC1, AT3G20460, AT5G39090, NIA1,
AT2G25130, ADA2A, AT5G67610, AT1G55210, AT1G80130, AT1G68340, AT5G47350, AT1G09820, AT5G04690, DRT112, DCL2, AT3G47980, AT1G62820, AT5G16810, AT1G22830, AT1G63080, ERF9, AT3G02750, AT1G12630, Tic20-I, AT5G40860, AT1G66650, LHCB2.3, AT1G31270, AT3G08750,
FP6, AT5G18525, AT3G04600, AT5G25070, AT3G18815, AT1G54860, NUDT6, AT1G31150, AT4G35540, AT1G48580, HTB2, TRP1, WAG2, TIF3B1, AT5G05240, SEN2, ABCG7, FBH1, COX17, AT5G07140, AT4G38140, AT4G10490, PSAE-1, AT2G36320, ABCI21,
AT4G16695, AT5G41270, AT1G13990, AT1G53530, AT3G43432, BG1, AT1G45165, DGK4, Tudor2, ATG8F, AT1G53635, AT4G03460, CYCD5;1, AT1G12064, MIR777, AT1G33970, RVE8, AT1G08530, CAT6, AT3G12430, TAF11, ROXY2, AT5G14440, AT1G27890, CCD7,
AT4G04223, AT5G61140, AT5G13200, AT2G17360, AT4G04990, AT3G58000, PLDALPHA1, AT3G44400, AT3G02290, AT1G03106, AT1G26500, PDIL1-6, AT5G51370, AT1G06610, AT1G72530, AT1G65950, AT5G45700, AT3G11950, PRF5, TRX5, AT1G55160, CYP98A9, AT5G06210, AT1G79190, AT2G36895,
AT4G38820, AT4G22530, RALFL18, AT3G04525, AT2G16019, AT5G08780, AT5G19640, CSA1, CSLD1, AT1G14710, AT1G53640, EML3, AT1G49520, AT5G49215, AT5G65880, AT2G20784, AT4G31830, CRR3, AT1G24040, AT4G26040, AT5G20190, AT1G53070, AT4G38560, PPa4, ZF14,
AT1G51405, AT5G42825, ARL1, AT1G65080, AT5G24340, AT4G39880, AT2G05510, AT1G32420, AT1G03670, AT3G61829, AT2G44630, AT5G64160, AT1G74545, AT4G14840, AT4G39520, AT3G49100, PHT1;8, AT1G54920, AT2G42320, EMB3120, PYM, AT2G44230, AT5G42370, CESA5, AT2G04100,
AT5G63410, AT4G29735, AT4G31875, AT2G39000, AT1G72910, RRA3, AUF2, AT1G54260, SSR16, AT1G67590, AGL75, AT3G47670, AT5G14790, XXT5, AT5G65260, AT2G31218, GSL05, SDG14, IQD11, ECHIA, AT4G02250, AT3G27630, AT5G61200, ABCB9, AT5G11480,
AT5G23520, AT2G39270, CSLD6, FBW2, AT5G55893, AT2G41415, AT2G36140, MBD4, EDA30, AT1G20300, AT5G52840, FAH1, AT5G64710, AT3G60300, AT1G61980, AT4G38940, HSFB2A, AT4G04925, AT1G19310, AT5G03000, AT5G54067, SUN2, AAE14, AT3G07025, AR781,
EMB3143, UGT74E2, AT3G01450, AT2G04540, AT2G46160, TFIIIA, CRK24, MIR398a, SDR5, APR2, HTA12, AT5G64090, GAMMA-TIP, MAP1B, AT4G14315, AT2G22380, TET2, AT5G43190, EIF3G2, AT5G03837, PIPK10, AT5G52410, AT4G37820, AT1G77830, GRP9,
LACS1, AT2G19260, AT1G06960, AT1G70750, AT3G08910, YUC5, AT5G14580, AT2G30660, AT1G56310, AT5G46170, PAP26, COS1, AT1G14780, AKRP, RD20, AT5G51260, APEM9, AT3G13740, AT5G17650, UNE2, LON1, AT1G24320, AT1G52860, AT4G29710, NTMC2T5.1,
EBS3, AT3G09690, MDAR1, ARSK1, AT2G02061, AT2G37362, AT2G42670, AT3G27570, RAD51C, PEX3-1, DGL, AT3G60410, AT5G13770, AT2G19930, AT1G59690, AT4G24830, AT1G73390, AT1G64500, PEX12, BGLU18, WRNEXO, AT1G03260, AT2G37195, AT1G62730, AT3G43290,
AT4G26055, AT5G33421, AT1G51720, SIP2, UMAMIT16-psi, AT4G24805, AT3G01860, AT1G33330, AT1G67930, AT4G02820, SAG21, POK2, AT1G54520, AT1G36150, AT3G48120, AT5G54100, AT1G49250, AT5G53720, AT3G44970, RABA2c, AT5G59732, AT1G59630, RTM1, AT3G13845, COPT3,
AT2G05632, AT2G02370, BRL2, AT3G06320, AT4G17565, AT4G18860, AT5G65650, BPM1, ECT2, AT3G19740, AT3G62200, EXLA2, AT3G48460, AT3G10030, ACLA-3, AT5G07910, AT3G20710, AT3G09860, DPMS1, AOC1, AT4G03180, AT3G21710, AT3G09410, AT1G06002, AT5G05510,
AT5G65300, AT1G16025, AT2G33550, AT5G38730, AT2G17940, LTA2, AT4G25160, MSH5, AT5G25415, AT2G34300, AT5G38130, AT2G22600, AT5G48710, LSF1, AT5G53260, AT4G00560, POLA3, AT3G01331, UGT71D1, AT3G08930, AT4G23820, ACBP1, XTH18, AT2G14095, AT2G03420,
AT5G09540, AT2G13440, AT5G42210, AT5G45990, MEE23, cpHsc70-1, AT1G01448, AT4G30570, AT3G55720, PLA2-GAMMA, AT3G55930, BAM5, AT5G25330, AT1G31720, AT1G67360, AT2G20930, AT5G66005, AT1G23280, D2HGDH, AT2G41120, AT2G34280, AT3G56360, AT4G11876, CEN2, AT3G01660,
PHT1;9, AT4G16980, ATCHR12, AT5G19150, AT4G18375, LRX3, CAF2, AT1G19190, AT3G29300, AT2G25697, AT3G19650, LOJ, AT2G33780, AT3G10915, AT4G03480, AT5G08400, AT1G10865, AT2G42910, CLE14, AT4G22580, AT3G32896, AT1G03910, AT2G32415, AT2G33705, AT5G38060,
AT2G27680, AGP30, ARLA1C, WRKY56, RDUF2, AT1G51130, RAD23A, AT2G31220, AT1G02540, PP2CG1, AT1G06270, RAD51D, AT1G02330, AT3G10060, AT5G47380, ERF11, AT5G59240, AT1G61420, AT4G31650, AT1G19880, RHA3A, AT5G46874, AT1G65210, AT1G34580, TIP2;3,
AT5G66053, CSLD5, RGP2, STE1, TRM31, AT3G07670, AT3G32940, IQD16, AT2G45700, AT3G55680, HP6, AT3G58020, AT3G02555, PRX52, AT5G10070, MLO3, ASY3, AT1G01350, TPR8, AT5G13140, AT1G47265, AT3G26782, CSTF77, AT4G19190, AT3G02590,
AT4G31290, AT5G59662, HIT1, AT3G44704, EBS5, AT3G01620, AT3G17140, LRL3, AT3G53040, AT3G60980, UMAMIT46, AT2G28625, AT1G65030, AT1G22890, AT5G39581, AT1G22200, FAP3, DEG3, FHIT, AT4G38480, AT1G77750, AT4G26860, AT5G04480, AT1G33170, AT1G30870,
AT3G61420, AT2G19350, AT5G19110, TAF12, AT1G16750, AT4G17260, RAE1, AT5G63100, ETP1, CDKB1;2, ATB' GAMMA, AT4G05095, AT3G05980, MYB3R-5, AT2G04230, HGPT, PUP14, VPS20.2, AT3G30460, BRX, AXS2, AT2G16360, ADG1, MIZ1, BZO2H3,
HSC70-1, AT1G13820, AT2G44400, AIP2, NRAMP1, AT3G01327, AT2G39710, WNK4, TRFL7, AT3G17720, AT1G09580, AT4G24380, OEP16-1, NMNAT, AT5G08090, FTSH11, AT4G09840, FAS2, AT5G15740, SRPK4, HSF1, AT5G13030, AT4G22650, PTEN1, ASF1B,
AT1G03022, MBF1A, AT2G28780, AT4G33355, AT1G01305, AT2G17442, AT5G35810, AT5G16890, UPF3, C4H, AT1G80530, AT1G02020, AT2G43465, AT1G73550, AT1G78530, UGT72B3, AT3G57450, MEF21, AT3G16851, LSU1, AT3G24068, AT1G29720, CDC48C, PUB18, AT3G50650,
TKL, AT1G72480, AT4G32340, WVD2, AT1G60230, ENODL17, AT1G31163, OPT4, AT2G42170, AT3G61790, TUA3, PDE320, AT5G18430, AT2G35120, AT1G71780, AT1G15870, AT4G37830, AT1G80990, AT2G21760, IPK2BETA, AT1G08890, AT2G29263, AT3G50651, AT1G34630, PAR1,
PIS2, TBL11, AT1G52155, AT3G30320, PAO3, AT2G21640, AT2G16340, AT1G76740, AT5G01290, ASG5, AT5G52130, AT1G49730, AT3G46760, ACA4, PSB27, WOX5, NIG, AT2G43420, AT3G49668, AT3G51270, SIS, AGL21, AT4G21570, AT5G66060, AT5G66780,
AT4G00350, BSK1, AT3G13686, AT2G14846, NRPE7, AT1G55265, AT1G57550, RL2, FAP1, LHCB2.2, NUDT21, AT4G15830, AT1G49200, AT3G25990, CRF7, AT3G16200, SDH8, AT3G09620, AT1G03520, RHS8, AT3G05450, AT3G58795, RABH1a, AT1G76330, AT3G02460,
AT5G67220, AT1G15165, AT1G14340, GAMMA-VPE, AMR1, ATS2, AT2G43300, AT4G36820, UBP6, AT2G22900, AT1G16740, AT3G50610, NF-YB11, UNE9, AT5G01175, GSTU7, AT1G06010, AT3G03341, ENODL16, AT5G10120, UTr7, MUR3, APC3, EMB2730, AT3G29330,
AT5G08510, EXPB3, AT4G27560, AT4G14090, CIPK18, AT1G01870, AT5G32450, AT1G73602, AT2G18190, CR4, AT4G33467, HSL1, PFK5, YUC7, AT2G46290, GATA3, AT3G52605, AT2G16270, AT1G60750, NKS1, AT5G06120, GIS, AT1G35500, AGP13, AT3G61240,
MBP2, PP2-A3, AT1G26660, AT5G15140, SLK2, AT3G29430, AT4G35710, AT1G11740, AT2G41170, AT1G23300, AT1G74390, AT3G52900, AT3G21290, TCP11, AT3G45900, EMB2771, AT2G07200, AT4G26340, AT5G07135, AT2G22425, AT4G36210, ATPUP13, AT2G16290, TET12, AT5G10710,
AT3G28321, AT3G08636, AT5G10780, AT2G36570, CYCT1;2, PIP2E, SCPL7, AT1G01990, AT3G10526, DES1, BSK7, At17.1, AT1G48650, AT2G39280, AT1G80720, AT2G46120, THIC, BAT1, PUT5, MS3, AT1G56100, TOPP7, AT1G53010, AT4G00030, AT2G19050,
AT3G24517, ZFP8, RHD1, CDC6, AT4G20210, HYR1, AT1G25400, AT5G51140, AT4G38250, AT4G19430, AT3G52905, AT3G58676, AT5G11425, AT5G10080, TEX1, WDR55, AT1G31240, AT3G49140, AT5G38650, UPL2, AT2G37980, GH9B7, AT5G41130, AT4G29360, AT1G52490,
PR4, AT2G21480, AT1G74370, AT2G27410, AT3G12870, CCR3, NUDX25, ENODL7, VHA-A3, GSTF6, ST2A, GTE8, AT3G60650, AGL23, AT5G65440, AT4G02760, AT1G71290, AT1G75160, GS1, BAS, AT3G22180, AT1G29790, AT1G11230, AT5G37290, AGP23,
MIR166e, AT4G32610, APE1, BLH8, AT2G32000, AT5G51490, TIFY7, ENODL1, AT4G14740, AT3G09310, AT4G27790, AT5G20700, AT2G27505, AT5G38890, SIRB, AT4G12980, AT1G80180, AT4G36440, SVR1, AT3G16117, UBP17, AT2G03360, AT1G01471, AT2G11651, AT2G42450,
ATP-PRT1, AT2G26692, AT5G07960, AT5G65445, ty2, AT5G14540, AT2G30105, AT4G14000, PIN7, AT1G29540, AT5G14602, AT1G80930, GSTU13, AGP18, AT1G14225, VLN3, AT4G37700, AT5G53330, AT1G09150, AT5G06110, CSLD2, AT4G01310, MYB90, AT1G15150, POM1,
AT1G76270, AT1G09400, RARE1, AT5G08315, AT1G68280, TBL23, VDAC5, AT5G35580, RCAR1, AT2G41640, AT5G48440, AT2G01580, AT1G31760, AT2G42270, TRM17, AT3G24516, AT1G53705, AT1G49140, PREP2, AT1G69900, AT5G52780, AT3G27600, AT1G78060, AT3G50682, AT4G22485,
AT2G19870, AT1G80831, SIP3, AT5G08320, AT4G26830, AT5G59230, AT3G06170, ASA2, AT5G01780, AT1G76185, AT1G09575, PAP9, AT3G62050, AT1G49475, SECE1, TAF4, CP31B, AT5G28615, AT5G40310, ATSK12, AT1G74770, CYP81F2, AT3G59640, AT1G73875, AT1G27050,
AT1G67920, AT5G06280, TRM4, AT1G02074, ABCG39, CRF9, AT3G56350, EMB2247, AT2G23120, EMB1241, TRM10, ENODL14, AT4G15940, AT1G23440, AT3G15720, AUG5, AT1G01810, FIB1, AT1G23100, FOLT1, AT3G56140, AT1G67640, AT3G13430, AT2G16592, AT1G04140,
CAX11, WEB1, AT1G51172, AT4G29890, AT3G52870, AT2G42520, AT5G66970, AT3G57540, AT4G26005, AT2G16750, AT4G04760, AT5G63195, AT1G54380, IRE, FDM2, NFD2, PP2-A1, AT4G38980, AT2G01010, AT1G61260, TRFL5, AT2G43540, LARP6a, AT3G24850, AT1G06170,
CBF1, TLP9, AT1G77780, AT5G37440, AT1G77992, AT1G77880, ERD10, AT5G13560, bHLH11, IAA5, SPL12, ATHXK4, AT4G07950, AT2G27535, AT1G47610, AT5G48760, AT1G05080, PXN, AT1G77940, AT1G51030, AT5G24710, TL29, AT3G02100, AT2G40116, RR14,
AT4G12820, AT4G39570, HEMA3, AT2G38350, AT4G08760, NOA1, ENODL9, AT5G13370, DAD1, AT2G32750, MES12, AT5G27370, AT4G00985, AT1G34047, CDS4, AT5G41908, AT5G35890, AT3G23660, AT3G25855, PLL5, AT1G36030, HCF107, NACA3, BZO1, DL1D,
AT1G15825, AT5G23027, AT5G21020, AT1G71730, CLE19, AT3G17920, AT5G17830, TOPP9, AT5G07030, AT5G51440, AT2G36410, AT5G67050, MIR164b, RTFL22, AT3G02645, AT5G27120, PUB8, AT3G01060, AT3G51330, PQL3, AT4G05340, SBT3.12, AT5G17360, AT1G07500, APRL4,
AT3G57320, AT5G40800, AT1G04670, TRM82, AT4G31460, MEF20, AT1G49390, AT3G56420, AT4G33280, AT5G28500, AT5G13070, AT1G27640, AT5G12240, AT3G61260, SARD1, EIF2 GAMMA, AT5G05570, AT4G33100, AT1G76140, AK-HSDH I, SSL2, AT3G22810, AT5G63460, NUDT24, AT3G24840,
PUP16, SRO3, CXIP4, GLDH, AT1G31050, AT1G49380, AT5G24490, DPA4, ATG18C, AT5G19050, AT3G07340, AT2G30780, AT2G22280, AT3G07470, PDV1, AT2G21385, AT1G15590, AT3G14670, AT3G08670, AT2G15780, AT1G71350, BAG6, AT1G20880, AT3G55690, PRF3,
AT5G37750, PPD6, PLA-I{beta]2, MORF6, EIF2, AT3G18360, AT1G11630, MPK20, SNF7.2, PETE1, AT2G15345, AT1G74250, AT2G35470, HMGB4, AT3G01850, AT2G21700, AT5G61350, AT4G03620, SBT3.5, TCP20, AT3G09500, HAE, AT4G20190, AT1G58090, GA2OX2,
AT3G57760, AT2G38680, AT1G67910, CLPP6, AT1G73885, AT4G15020, TRANS11, AT5G38360, TAF13, FDM3, AT4G03630, AT3G63340, AT1G32630, bHLH093, AT1G18490, GA20OX5, AT1G64618, GGPS6, UCC3, AT5G55360, CDPK6, AT4G24930, AT2G35605, ACR1, AT5G48655,
AT4G35335, MIR394a, AT3G19390, AT4G24204, AT1G77010, AT4G21660, COL5, AT5G27650, AT1G07901, AT5G57890, AT3G50340, MYB120, AT1G19540, PDF1.5, AT5G24450, AT1G06330, AT5G11900, AT3G47200, AT5G28660, AT4G10815, AT3G54363, sks3, RAS1, PH1, CCD1,
RGF6, AT4G12825, CPK4, AT5G63370, AT2G44660, DCP2, TPR2, AT4G20840, RAP2.10, AT2G34585, AT5G14460, AT1G01500, AT2G43780, AT4G03295, AT1G35420, AT1G30090, AT5G53050, AT5G49800, AT4G00342, AT5G67010, AT5G63200, SRS7, AIRP2, AT1G27135, EXO70H6

Regulon: AT1G19210 binding targets
Family: AP2EREBP
Product: Integrase-type DNA-binding superfamily protein
GEO sample: GSM1925032
